negative regulation of platelet-derived growth factor receptor signaling pathway
Homo sapiens, Gene Ontology annotations

Any process that stops, prevents, or reduces the frequency, rate or extent of the platelet-derived growth factor receptor signaling pathway.

Identifier: GO:0010642
Synonyms: negative regulation of platelet-derived growth factor receptor signalling pathway
Parent terms: is a negative regulation of signal transduction; is a regulation of platelet-derived growth factor receptor signaling pathway
Regulates: negatively regulates platelet-derived growth factor receptor signaling pathway
Child terms with annotated genes: negative regulation of platelet-derived growth factor receptor-alpha signaling pathway (2); negative regulation of platelet-derived growth factor receptor-beta signaling pathway (4)
Aspect: biological process
Evidence codes: IBA biological aspect of ancestor; IDA direct assay; IEA electronic annotation; IMP mutant phenotype; ISS sequence or structural similarity

Genes annotated directly (9):
- ADIPOQ (adiponectin, C1Q and collagen domain containing): involved in, IDA PMID:12070119; IBA; IEA
- APOD (apolipoprotein D): involved in, IDA PMID:14551159
- APOE (apolipoprotein E): involved in, IDA (part of negative regulation of blood vessel endothelial cell migration) PMID:9685360
- HGS (hepatocyte growth factor-regulated tyrosine kinase substrate): involved in, IMP (occurs in brain microvascular endothelial cell) PMID:18977327
- NDRG4 (NDRG family member 4): involved in, IDA PMID:12755708
- NHERF1 (NHERF family PDZ scaffold protein 1): involved in, ISS; IEA
- PTGIR (prostaglandin I2 receptor): involved in, IEA; ISS (occurs in smooth muscle cell of the pulmonary artery) PMID:20622039
- PTPRJ (protein tyrosine phosphatase receptor type J): involved in, IDA PMID:14709717; IEA
- SNCA (synuclein alpha): involved in, IDA PMID:12239163

Further genes annotated to more specific terms (5):
- LRP1 (LDL receptor related protein 1)
- MYOCD (myocardin)
- PHF14 (PHD finger protein 14)
- PTPN12 (protein tyrosine phosphatase non-receptor type 12)
- PTPN2 (protein tyrosine phosphatase non-receptor type 2)
